Systemic mastocytosis with associated hematologic neoplasm ORPHA:98849
Homo sapiens, Enrichr library Orphanet Augmented 2021

Set type: genes associated with a disease
Resource: http://www.orphadata.org/

Genes (104):
- ARID1A (AT-rich interaction domain 1A)
- ARID1B (AT-rich interaction domain 1B)
- ARID2 (AT-rich interaction domain 2)
- ASXL1 (ASXL transcriptional regulator 1)
- ATM (ATM serine/threonine kinase)
- BCLAF1 (BCL2 associated transcription factor 1)
- BCOR (BCL6 corepressor)
- BIRC6 (baculoviral IAP repeat containing 6)
- BRD1 (bromodomain containing 1)
- BTAF1 (B-TFIID TATA-box binding protein associated factor 1)
- CASP8AP2 (caspase 8 associated protein 2)
- CCNL1 (cyclin L1)
- CCNT1 (cyclin T1)
- CCNT2 (cyclin T2)
- CDC14A (cell division cycle 14A)
- CEP192 (centrosomal protein 192)
- CEP95 (centrosomal protein 95)
- CHD1 (chromodomain helicase DNA binding protein 1)
- CNTRL (centriolin)
- CREBBP (CREB binding lysine acetyltransferase)
- CREBZF (CREB/ATF bZIP transcription factor)
- CTDSPL2 (CTD small phosphatase like 2)
- DDX17 (DEAD-box helicase 17)
- DDX5 (DEAD-box helicase 5)
- DICER1 (dicer 1, ribonuclease III)
- DIDO1 (death inducer-obliterator 1)
- DMTF1 (cyclin D binding myb like transcription factor 1)
- DYRK1A (dual specificity tyrosine phosphorylation regulated kinase 1A)
- EBLN2 (endogenous Bornavirus like nucleoprotein 2)
- ELOCP19 (elongin C pseudogene 19)
- EP300 (EP300 lysine acetyltransferase)
- EPC2 (enhancer of polycomb 2)
- FAM76B (family with sequence similarity 76 member B)
- FNBP4 (formin binding protein 4)
- FUBP1 (far upstream element binding protein 1)
- HNRNPH1 (heterogeneous nuclear ribonucleoprotein H1)
- HNRNPU (heterogeneous nuclear ribonucleoprotein U)
- HP1BP3 (heterochromatin protein 1 binding protein 3)
- INTS6L (integrator complex subunit 6 like)
- KANSL1 (KAT8 regulatory NSL complex subunit 1)
- KAT6A (lysine acetyltransferase 6A)
- KDM3A (lysine demethylase 3A)
- KDM3B (lysine demethylase 3B)
- KIT (KIT proto-oncogene, receptor tyrosine kinase)
- KMT2A (lysine methyltransferase 2A)
- KMT2C (lysine methyltransferase 2C)
- KMT2D (lysine methyltransferase 2D)
- KNTC1 (kinetochore associated 1)
- LATS1 (large tumor suppressor kinase 1)
- MAP3K1 (mitogen-activated protein kinase kinase kinase 1)
- MED12 (mediator complex subunit 12)
- MED13L (mediator complex subunit 13L)
- MED23 (mediator complex subunit 23)
- MSL2 (MSL complex subunit 2)
- MYSM1 (Myb like, SWIRM and MPN domains 1)
- NIPBL (NIPBL cohesin loading factor)
- NKTR (natural killer cell triggering receptor)
- NR2C2 (nuclear receptor subfamily 2 group C member 2)
- NSD3 (nuclear receptor binding SET domain protein 3)
- NUP153 (nucleoporin 153)
- OGA (O-GlcNAcase)
- OGT (O-linked N-acetylglucosamine (GlcNAc) transferase)
- PAXBP1 (PAX3 and PAX7 binding protein 1)
- PBRM1 (polybromo 1)
- PCF11 (PCF11 cleavage and polyadenylation factor subunit)
- PDE7A (phosphodiesterase 7A)
- PHB1P9 (PHB1 pseudogene 9)
- PHIP (PHIP subunit of CUL4-Ring ligase complex)
- PIKFYVE (phosphoinositide kinase, FYVE-type zinc finger containing)
- PPP4R3A (protein phosphatase 4 regulatory subunit 3A)
- PRDM2 (PR/SET domain 2)
- PRP4K (pre-mRNA processing factor kinase PRP4K)
- RBM26 (RNA binding motif protein 26)
- RBM33 (RNA binding motif protein 33)
- RBM39 (RNA binding motif protein 39)
- REV1 (REV1 DNA directed polymerase)
- RFX7 (regulatory factor X7)
- RIF1 (replication timing regulatory factor 1)
- SCAF8 (SR-related CTD associated factor 8)
- SETD2 (SET domain containing 2, histone lysine methyltransferase)
- SF3B1 (splicing factor 3b subunit 1)
- SFPQ (splicing factor proline and glutamine rich)
- SIN3A (SIN3 transcription regulator family member A)
- SMCHD1 (structural maintenance of chromosomes flexible hinge domain containing 1)
- SMG1 (SMG1 nonsense mediated mRNA decay associated PI3K related kinase)
- SON (SON DNA and RNA binding protein)
- SP1 (Sp1 transcription factor)
- SPEN (spen family transcriptional repressor)
- SRSF2 (serine and arginine rich splicing factor 2)
- TAF1 (TATA-box binding protein associated factor 1)
- TET2 (tet methylcytosine dioxygenase 2)
- TET3 (tet methylcytosine dioxygenase 3)
- TOP2B (DNA topoisomerase II beta)
- TOPBP1 (DNA topoisomerase II binding protein 1)
- TRA2B (transformer 2 beta homolog)
- TRRAP (transformation/transcription domain associated protein)
- TUT4 (terminal uridylyl transferase 4)
- UHRF2 (ubiquitin like with PHD and ring finger domains 2)
- USP24 (ubiquitin specific peptidase 24)
- ZBTB40 (zinc finger and BTB domain containing 40)
- ZC3H11A (zinc finger CCCH-type containing 11A)
- ZFC3H1 (zinc finger C3H1-type containing)
- ZKSCAN8 (zinc finger with KRAB and SCAN domains 8)
- ZNF292 (zinc finger protein 292)
